# Creb1 (cAMP responsive element binding protein 1)

Organism: Rattus norvegicus
Source: TransmiR v3, ChIP-seq

Level 1: binding at a predicted promoter (32):
rno-mir-106b, rno-mir-124-2, rno-mir-146b, rno-mir-149, rno-mir-1949, rno-mir-1956, rno-mir-21, rno-mir-219a-1, rno-mir-25, rno-mir-26b, rno-mir-3075, rno-mir-3084a-2, rno-mir-3084a-4, rno-mir-3099, rno-mir-320, rno-mir-350-2, rno-mir-3542-1, rno-mir-3566, rno-mir-3569, rno-mir-3574, rno-mir-3593, rno-mir-375, rno-mir-582, rno-mir-632, rno-mir-6324,
rno-mir-6333, rno-mir-6334, rno-mir-709, rno-mir-760, rno-mir-93, rno-mir-9a-3, rno-mir-9b-3

Level 2: binding at a promoter supported by high-throughput data (48):
- rno-mir-1843b
- rno-mir-664-2
- rno-mir-343
- rno-mir-761
- rno-mir-132
- rno-mir-6326
- rno-mir-7578
- rno-mir-3541
- rno-mir-26a
- rno-mir-3594
- rno-mir-301a
- rno-mir-339
- rno-mir-628
- rno-mir-107
- rno-let-7g
- rno-mir-384
- rno-mir-210
- rno-mir-877
- rno-mir-103-1
- rno-mir-33
- rno-mir-2985
- rno-mir-186
- rno-mir-325
- rno-mir-103-2
- rno-let-7f-1
- rno-let-7d
- rno-mir-28
- rno-mir-30d
- rno-mir-1306
- rno-mir-30a
- rno-mir-128-1
- rno-mir-297
- rno-mir-22
- rno-mir-423
- rno-mir-3542-2
- rno-mir-3064
- rno-let-7a-1
- rno-mir-6332
- rno-mir-212
- rno-mir-3562
- rno-mir-148b
- rno-mir-32
- rno-mir-30c-2
- rno-mir-190a-1
- rno-mir-207
- rno-mir-326
- rno-mir-3568
- rno-mir-336
